# response to glucocorticoid

Organism: Bos taurus
Source: Gene Ontology annotations
Aspect: biological process
Evidence codes: IEA electronic annotation; ISS sequence or structural similarity

Any process that results in a change in state or activity of a cell or an organism (in terms of movement, secretion, enzyme production, gene expression, etc.) as a result of a glucocorticoid stimulus. Glucocorticoids are hormonal C21 corticosteroids synthesized from cholesterol with the ability to bind with the cortisol receptor and trigger similar effects. Glucocorticoids act primarily on carbohydrate and protein metabolism, and have anti-inflammatory effects.

Genes annotated directly (4):
- IL10 (interleukin 10): involved in, IEA; ISS
- IL6 (interleukin 6): involved in, IEA
- NR3C1 (nuclear receptor subfamily 3 group C member 1): involved in, IEA
- GOT1 (glutamic-oxaloacetic transaminase 1): involved in, IEA

Further genes annotated to more specific terms (15):
A0AAF6YHR7, ANXA1, AQP1, CASP9, GSK3B, KLF9, NEUROD1, PCK1, PCK2, SSTR2, SSTR5, TMSB4, UBE2L3, ZFP36, ZFP36L2

Identifier: GO:0051384
Synonyms: response to glucocorticoid stimulus
Parent terms: is a response to corticosteroid
Child terms with annotated genes: response to cortisol (1); cellular response to glucocorticoid stimulus (16); response to dexamethasone (6)
